Organism: Mus musculus
Source: Enrichr library TargetScan microRNA 2017
Set type: predicted targets of a microRNA
Resource: http://www.targetscan.org/

Genes (400):
Lrrc58, Slc2a5, Snx21, Scfd2, Elmod3, C9ORF66, Uaca, Akap7, Cplx2, Pik3c2g, Lhx6, Myadm, Bcat1, Rbsn, Plagl1, Ccnd2, Ddx21, Stx6, Otulin, Jak2, Cul2, Hnf4a, Mapk10, Fermt1, Slco2b1,
Ptafr, Ndufb4, Gnaq, Cysrt1, Etv1, Zfp148, Trim66, Gria4, Rs1, Arhgef10l, Zc3h12c, Pkp1, Gabbr2, Aldh8a1, Snrpe, Pard6b, Hk2, St8sia3, Acad11, Itch, Rcor1, Elavl3, Got2, Wdr3, Snx9,
Shc2, Fam110d, Cd80, Tmem177, Lpcat1, Eif4e3, Plekha5, Dicer1, Adk, Aff4, Tmem65, Fnta, Cds2, C10ORF88, Ano1, Lrp2, Fbxo45, Cpsf2, Stxbp4, Map4, Mdga1, Edaradd, Lats2, Ccdc93, Sprn,
Pdx1, Thpo, Rmp64, Coxfa4l2, Anxa11, Slc8a3, H2aj, Med23, Galnt17, Sccpdh, Cog6, Armc2, Rora, Efcab14, Crkl, Fhl1, Tmtc2, Aff3, Rpn1, Slc22a3, Snx18, Ppp1r37, Arf6, Rchy1, U2surp,
Ctdspl, Wdr20, C18ORF25, Tmem154, Gemin7, Stx1b, Prr29, Crim1, Etv5, Tmem181a, Cert1, Slc30a7, Mxd3, Sncb, Insig2, Brms1l, Prelid2, Klrg1, Nipal3, Samtor, Gabpa, Ric3, Plekhm2, Ctnna3, Tsnax,
Ddi1, Shisal1, Fam135a, Selenoi, Tpm1, Tab2, Mtss2, Pitpnb, Ffar3, Spata13, Cnst, Tnrc6b, R3hdm1, Kif26b, Ptch1, Usp46, ZNF192P1, Mkln1, Rab4a, Aarsd1, Peak1, C12ORF49, Dpysl3, Edem1, Tnni3k,
Foxj3, Slc34a1, Kctd15, Bid, Zbtb44, Hs3st4, Pphln1, Pcolce2, Atp11a, Suds3, Zdhhc2, Cd2bp2, Micu3, Ppp4r4, Mpeg1, Sec14l2, Bmp7, Sulf1, Qki, Map2, Cbfa2t3, Zbtb6, Stmn2, Ranbp17, Sdf2,
Psmd10, Pwwp3b, Prdm16, She, Ebag9, Fdxacb1, Cyp7a1, Rxra, Slitrk1, Endod1, Tlnrd1, Gapvd1, Rhbdl1, Vstm4, Amfr, Atp8a1, Med13l, Ywhag, Kdm4a, Mef2a, Tspan5, Fbln7, F5, Fgf5, Pdk1,
Hlf, Wdr1, Plcxd3, Gldn, Slc5a9, Msrb3, Prdm1, Cherp, Parp8, Fgd6, Nrp1, Ube2d1, Nkiras2, C1ORF52, Arnt, Phox2b, Trak1, Crebzf, Abcc9, Cyyr1, Dcun1d2, Sema6a, Tet3, Rala, Spa17,
Rrp1, St6galnac3, ZNF558, Bub3, Upk1a, Nipa1, Tbl1xr1, Timp2, C8ORF4, Ipo5, Slc32a1, Stmn4, Pdcd6ip, Rimkla, Six4, Dmrtb1, Ptger2, Lgi2, Rims1, Rab22a, Hycc1, Flrt1, Tshz2, Ccdc170, Nr4a3,
Sfpq, Mbp, Sfxn5, Mical2, Kctd16, Fam193a, PNLIPRP3, KIAA0825, Ctdp1, Hyi, Asb6, Elavl1, Zfp3, Kalrn, Igfbp4, Cadm2, ZNF644, Vsig2, Lmln, Tram2, CHST6, Clspn, Rnf138, Mfsd6, Cpeb3,
Nfasc, 2900026A02Rik, Tgfbr3, Atg7, Rhobtb3, C2, Mpig6b, Fyttd1, Cnot11, Gcnt2, Ctif, Otud3, Ncs1, Psen1, ZNF248, C11ORF54, Mon2, Obsl1, Cacul1, Prxl2b, Dennd1a, Rnf41, Fbxo32, Vamp1, Fech,
Tm9sf1, Srd5a3, Dnaja2, Htr1d, Gpr6, Creb3l2, Rap1gds1, Slx4, Senp1, Stk26, Syt7, Ccny, Samd4, Dennd4a, Dcun1d5, Tbx5, LINC00598, Rwdd4a, Seh1l, Tmem268, Psma2, Sec22a, Pgm2l1, Nkd1, Arpp21,
Zfp667, Fbxo40, Riok3, Atxn3, C2cd2l, Alg2, Gng12, Tdg, Phactr1, Klc1, Zxdc, Prrt4, Ildr2, Enah, Gnrh1, Tacc1, Col15a1, Slc24a1, Tmem185b, Zfp706, Lratd2, Nol3, Stat5b, Oprl1, Ppara,
Dcaf10, Satb2, FPGT-TNNI3K, Sorcs2, Bzw1, Dalrd3, Pcsk6, Gfra1, Lims1, Nudt15, Txnl4b, Otx1, Morn1, Cdc42bpa, Hmgn3, Rfc1, Kcna1, Kif26a, Ppp1r12a, Ppp1r9a, Rprd1b, Fnbp1, Rrp15, Piga, Thap6,
FUT10, Pcid2, Kitl, Spock2, Myh9, Ppargc1b, Edar, Htr4, Wnk3, Psd2, Trmt9b, Hkdc1, Strbp, Ammecr1, Atg2b, Commd3, Sptlc2, Arf3, Slc16a10, Clip4, Ankrd44, Agfg1, Atg2a, Map2k4, Pgap1

Gene list: mmu-miR-574-3p
